Abnormal Redox Activity MP:0003186
Mus musculus, Enrichr library MGI Mammalian Phenotype Level 4 2024

Set type: genes associated with a phenotype
Resource: http://www.informatics.jax.org/

Genes (22):
Arl6ip5, Cat, Cybb, Dguok, G6pdx, Ifng, Lancl1, Mocos, Ncf2, Nos3, Nox1, Nox4, Nqo1, Prdx1, Prdx3, Prdx5, Slc5a5, Sod2, Stat1, Trim29, Ybx1, Zfp106
